Organism: Homo sapiens
Source: DIANA-TarBase v9

Targets supported by HITS-CLIP (26):
CCN3 CREM CSNK1G3 DTNA FN1 GFOD1 HOOK3 ILK KIF5A LONRF2 MAOB MBLAC2 MEF2D MSANTD3-TMEFF1 MYT1L NAMPT NLK PDCD6IP PGRMC1 PIAS1 PRRT1 RPRD1A SCG2 SH3GL2 SHROOM2
TMEFF1

microRNA: hsa-miR-8485
